# positive regulation of lactation

Organism: Mus musculus
Source: Gene Ontology annotations
Aspect: biological process
Evidence codes: IBA biological aspect of ancestor; IMP mutant phenotype

Any process that activates or increases the frequency, rate or extent of lactation.

Genes annotated directly (1):
- Xbp1 (X-box binding protein 1): involved in, IMP PMID:23623498

Genes annotated directly: involved in, IBA (22):
Prl6a1, Prl2c2, Prl2c3, Prl7a1, Prl2c5, Prl2a1, Prl7d1, Prl2c1, Prl2b1, Prl3d1, Prl8a8, Prl7b1, Prl3d2, Prl7a2, Prl3b1, Prl, Prl7c1, Prl4a1, Prl5a1, Prl8a6, Prl3c1, Prl8a9

Identifier: GO:1903489
Synonyms: up regulation of lactation; up-regulation of lactation; upregulation of lactation
Parent terms: is a positive regulation of secretion; is a positive regulation of developmental process; is a positive regulation of multicellular organismal process; is a regulation of lactation
Regulates: positively regulates lactation
